Platelet Aggregation (Plug Formation)
Homo sapiens, miEAA, miRPathDB Reactome mature

microRNAs (22):
hsa-miR-4638-3p hsa-miR-378d hsa-miR-422a hsa-miR-378a-3p hsa-miR-200c-3p hsa-miR-378f hsa-miR-29a-3p hsa-miR-378c hsa-miR-378i hsa-miR-200b-3p hsa-miR-105-5p hsa-miR-1268b hsa-miR-378b hsa-miR-1268a hsa-miR-378h hsa-miR-126-3p hsa-miR-382-3p hsa-miR-378e hsa-miR-376c-3p hsa-miR-135a-5p hsa-miR-654-3p hsa-miR-100-5p
